Organism: Sus scrofa
Source: Gene Ontology annotations
Aspect: molecular function
Evidence codes: IBA biological aspect of ancestor; IEA electronic annotation

Genes annotated directly (1):
- PGM2L1 (phosphoglucomutase 2 like 1): enables, IBA; IEA

GO term: glucose-1,6-bisphosphate synthase activity
Catalysis of the reaction: 3-phospho-D-glyceroyl phosphate + alpha-D-glucose 1-phosphate = 3-phospho-D-glycerate + alpha-D-glucose 1,6-bisphosphate + H+.
Identifier: GO:0047933
Parent terms: is a kinase activity; is a phosphotransferase activity, alcohol group as acceptor
